Organism: Sus scrofa
Source: Gene Ontology annotations
Aspect: cellular component
Evidence codes: IBA biological aspect of ancestor; IEA electronic annotation

Genes annotated directly: part of, IBA; IEA (4):
ITFG2, KICS2, KPTN, SZT2

GO term: KICSTOR complex
A protein complex that regulates the TORC1 signaling pathway in response to nutrients. The KICSTOR complex is composed of KPTN, ITFG2, C12orf66 and SZT2.
Identifier: GO:0140007
Parent terms: is a protein-containing complex
